Disease: non-syndromic X-linked intellectual disability 58
Species: Xenopus laevis
Database: Alliance of Genome Resources disease annotations
Description: A non-syndromic X-linked intellectual disability characterized by mild to moderate intellectual disability and no consistent dysmorphic features that has material basis in hemizygous mutation in the TSPAN7 gene on chromosome Xp11.4.
Identifier: DOID:0112024
Synonyms: INTELLECTUAL DISABILITY, X-LINKED 58; MRX58; TSPAN7-RELATED CONDITION; XLID58; X-linked intellectual developmental disorder 58; X-linked mental retardation 58
Parent terms: is a non-syndromic X-linked intellectual disability; is a X-linked recessive disease
Evidence codes: IEA electronic annotation

Associated genes (2):
- tspan7.S (tetraspanin 7 S homeolog): implicated via orthology, IEA based on TSPAN7 (Hsa)
- tspan7.L (tetraspanin 7 L homeolog): implicated via orthology, IEA based on TSPAN7 (Hsa)
